Transcription factor: CARM1 (coactivator associated arginine methyltransferase 1)
Species: Homo sapiens
Database: TFLink, small- and large-scale evidence

Targets (3):
GREB1, ADORA1, CARM1
